Organism: Homo sapiens
Source: Harmonizome dataset CTD Gene-Disease Associations
Set type: disease
Association: gene-disease associations by manual literature curation
Measurement: association by literature curation

Genes (24):
- DRD2 (dopamine receptor D2)
- BDNF (brain derived neurotrophic factor)
- CYP3A4 (cytochrome P450 family 3 subfamily A member 4)
- FOS (Fos proto-oncogene, AP-1 transcription factor subunit)
- BAX (BCL2 associated X, apoptosis regulator)
- COMT (catechol-O-methyltransferase)
- RGS4 (regulator of G protein signaling 4)
- TH (tyrosine hydroxylase)
- PRL (prolactin)
- MBP (myelin basic protein)
- RGS2 (regulator of G protein signaling 2)
- NPY (neuropeptide Y)
- CNR1 (cannabinoid receptor 1)
- HTR2B (5-hydroxytryptamine receptor 2B)
- EGR1 (early growth response 1)
- NGF (nerve growth factor)
- MAP2 (microtubule associated protein 2)
- ARC (activity regulated cytoskeleton associated protein)
- SOD1 (superoxide dismutase 1)
- SLC18A2 (solute carrier family 18 member A2)
- CAT (catalase)
- ABCB1 (ATP binding cassette subfamily B member 1)
- CYP2D6 (cytochrome P450 family 2 subfamily D member 6 (gene/pseudogene))
- SLC6A4 (solute carrier family 6 member 4)

Set: Perceptual Disorders
Link: http://ctdbase.org/detail.go?type=disease&acc=MESH:D010468
